Organism: Canis lupus familiaris
Source: Gene Ontology annotations
Aspect: cellular component
Evidence codes: IBA biological aspect of ancestor; IEA electronic annotation

Genes annotated directly (3):
- COL5A2: part of, IBA
- COL5A1: part of, IBA
- COL5A3: part of, IEA

GO term: collagen type V trimer
A collagen heterotrimer containing type V alpha chains; [alpha1(V)]2alpha2(V) and alpha1(V)alpha2(V)alpha3(V) trimers have been observed; type V collagen triple helices associate to form fibrils.
Identifier: GO:0005588
Parent terms: is a fibrillar collagen trimer
